Spastic paraparesis
Homo sapiens, Human Phenotype Ontology gene annotations

Partial loss of the ability to move the lower limbs accompanied by spasticity of the lower limbs.

Identifier: HP:0002313
Parent terms: is a Lower limb spasticity; is a Paraparesis
Child terms with annotated genes: Progressive spastic paraparesis (7)

Genes with this phenotype in their diseases (89):
- RNASEH2B (ribonuclease H2 subunit B): Aicardi-Goutières syndrome (ORPHA:51, occasional)
- VAPB (VAMP associated protein B and C): Amyotrophic lateral sclerosis (ORPHA:803, occasional)
- SOD1 (superoxide dismutase 1): Amyotrophic lateral sclerosis (ORPHA:803, occasional)
- BCOR (BCL6 corepressor): microphthalmia, syndromic 2 (OMIM:300166, occasional)
- GLT8D1 (glycosyltransferase 8 domain containing 1): Amyotrophic lateral sclerosis (ORPHA:803, occasional)
- PRPH (peripherin): Amyotrophic lateral sclerosis (ORPHA:803, occasional)
- MTRFR (mitochondrial translation release factor in rescue): Combined oxidative phosphorylation defect type 7 (ORPHA:254930, frequent); Autosomal recessive spastic paraplegia type 55 (ORPHA:320375, frequent)
- PRUNE1 (prune exopolyphosphatase 1): PRUNE1-related neurological syndrome (ORPHA:544469, very rare)
- FIG4 (FIG4 phosphoinositide 5-phosphatase): Amyotrophic lateral sclerosis (ORPHA:803, occasional)
- TTC19 (tetratricopeptide repeat domain 19): mitochondrial complex III deficiency nuclear type 2 (OMIM:615157)
- LRP12 (LDL receptor related protein 12): Amyotrophic lateral sclerosis (ORPHA:803, occasional)
- ANG (angiogenin): Amyotrophic lateral sclerosis (ORPHA:803, occasional)
- CCNF (cyclin F): Amyotrophic lateral sclerosis (ORPHA:803, occasional)
- TBK1 (TANK binding kinase 1): Amyotrophic lateral sclerosis (ORPHA:803, occasional)
- SAMHD1 (SAM and HD domain containing deoxynucleoside triphosphate triphosphohydrolase 1): Aicardi-Goutières syndrome (ORPHA:51, occasional)
- SLC25A15 (solute carrier family 25 member 15): ornithine translocase deficiency (OMIM:238970)
- LSM11 (LSM11, U7 small nuclear RNA associated): Aicardi-Goutières syndrome (ORPHA:51, occasional)
- SQSTM1 (sequestosome 1): Amyotrophic lateral sclerosis (ORPHA:803, occasional)
- TRMT10A (tRNA methyltransferase 10A): Primary microcephaly-mild intellectual disability-young-onset diabetes syndrome (ORPHA:391408, occasional)
- ANXA11 (annexin A11): Amyotrophic lateral sclerosis (ORPHA:803, occasional)
- MED13L (mediator complex subunit 13L): Developmental delay-facial dysmorphism syndrome due to MED13L deficiency (ORPHA:369891, occasional)
- AIMP1 (aminoacyl tRNA synthetase complex interacting multifunctional protein 1): leukodystrophy, hypomyelinating, 3 (OMIM:260600, 7/7)
- CCDC88C (coiled-coil and HOOK domain protein 88C): spinocerebellar ataxia type 40 (OMIM:616053, 1/2); Spinocerebellar ataxia type 40 (ORPHA:423275, frequent)
- RNASEH2A (ribonuclease H2 subunit A): Aicardi-Goutières syndrome (ORPHA:51, occasional)
- OPA3 (outer mitochondrial membrane lipid metabolism regulator OPA3): 3-methylglutaconic aciduria type 3 (ORPHA:67047, frequent)
- PEX16 (peroxisomal biogenesis factor 16): peroxisome biogenesis disorder 8B (OMIM:614877)
- RNASEH2C (ribonuclease H2 subunit C): Aicardi-Goutières syndrome (ORPHA:51, occasional)
- GJA1 (gap junction protein alpha 1): Oculodentodigital dysplasia (ORPHA:2710, frequent)
- SDHD (succinate dehydrogenase complex subunit D): Isolated succinate-CoQ reductase deficiency (ORPHA:3208, occasional)
- NEK1 (NIMA related kinase 1): Amyotrophic lateral sclerosis (ORPHA:803, occasional)
- FUS (FUS DNA/RNA binding protein): Amyotrophic lateral sclerosis (ORPHA:803, occasional)
- SPART (spartin): Troyer syndrome (OMIM:275900); Autosomal recessive spastic paraplegia type 20 (ORPHA:101000, frequent)
- UNC13A (unc-13 homolog A): Amyotrophic lateral sclerosis (ORPHA:803, occasional)
- DAO (D-amino acid oxidase): Amyotrophic lateral sclerosis (ORPHA:803, occasional)
- PLP1 (proteolipid protein 1): Pelizaeus-Merzbacher disease in female carriers (ORPHA:280229, occasional)
- VCP (valosin containing protein): Amyotrophic lateral sclerosis (ORPHA:803, occasional)
- GBA1 (glucosylceramidase beta 1): Gaucher disease type III (OMIM:231000)
- SLC30A10 (solute carrier family 30 member 10): Cirrhosis-dystonia-polycythemia-hypermanganesemia syndrome (ORPHA:309854, occasional); cirrhosis - dystonia - polycythemia - hypermanganesemia syndrome (OMIM:613280, 1/15)
- GALC (galactosylceramidase): Late-infantile/juvenile Krabbe disease (ORPHA:206443, frequent)
- MTPAP (mitochondrial poly(A) polymerase): spastic ataxia 4 (OMIM:613672); Autosomal recessive spastic ataxia-optic atrophy-dysarthria syndrome (ORPHA:254343, very frequent)
- ERBB4 (erb-b2 receptor tyrosine kinase 4): Amyotrophic lateral sclerosis (ORPHA:803, occasional)
- HNRNPA1 (heterogeneous nuclear ribonucleoprotein A1): Amyotrophic lateral sclerosis (ORPHA:803, occasional)
- NEFH (neurofilament heavy chain): Amyotrophic lateral sclerosis (ORPHA:803, occasional)
- TARDBP (TAR DNA binding protein): Amyotrophic lateral sclerosis (ORPHA:803, occasional)
- MAG (myelin associated glycoprotein): hereditary spastic paraplegia 75 (OMIM:616680, 3/3)
- PNP (purine nucleoside phosphorylase): Purine nucleoside phosphorylase deficiency (ORPHA:760, occasional)
- POLR3GL (RNA polymerase III subunit GL): short stature, oligodontia, dysmorphic facies, and motor delay (OMIM:619234, 1/3)
- CYP27A1 (cytochrome P450 family 27 subfamily A member 1): Cerebrotendinous xanthomatosis (ORPHA:909, very rare)
- WDR45 (WD repeat domain 45): Beta-propeller protein-associated neurodegeneration (ORPHA:329284, frequent); neurodegeneration with brain iron accumulation 5 (OMIM:300894)
- CFAP410 (cilia and flagella associated protein 410): Amyotrophic lateral sclerosis (ORPHA:803, occasional)
- SPG21 (SPG21 abhydrolase domain containing, maspardin): mast syndrome (OMIM:248900)
- SOX10 (SRY-box transcription factor 10): PCWH syndrome (OMIM:609136)
- DCTN1 (dynactin subunit 1): Amyotrophic lateral sclerosis (ORPHA:803, occasional)
- OPTN (optineurin): Amyotrophic lateral sclerosis (ORPHA:803, occasional)
- ATP6AP2 (ATPase H+ transporting accessory protein 2): X-linked parkinsonism-spasticity syndrome (ORPHA:363654, occasional)
- HMBS (hydroxymethylbilane synthase): LEUKOENCEPHALOPATHY, PORPHYRIA-RELATED (OMIM:620711, 4/4)
- IFIH1 (interferon induced with helicase C domain 1): Aicardi-Goutières syndrome (ORPHA:51, occasional)
- TTR (transthyretin): amyloidosis, hereditary systemic 1 (OMIM:105210, 1/4)
- BTD (biotinidase): Biotinidase deficiency (ORPHA:79241, occasional)
- PPP1R15B (protein phosphatase 1 regulatory subunit 15B): Primary microcephaly-mild intellectual disability-young-onset diabetes syndrome (ORPHA:391408, occasional)
- GOT2 (glutamic-oxaloacetic transaminase 2): developmental and epileptic encephalopathy, 82 (OMIM:618721, 2/4)
- IDUA (alpha-L-iduronidase): Scheie syndrome (ORPHA:93474, occasional); Hurler syndrome (ORPHA:93473, occasional)
- GFAP (glial fibrillary acidic protein): Alexander disease type II (ORPHA:363722, frequent)
- MTHFR (methylenetetrahydrofolate reductase): Homocystinuria due to methylene tetrahydrofolate reductase deficiency (ORPHA:395, frequent)
- PFN1 (profilin 1): Amyotrophic lateral sclerosis (ORPHA:803, occasional)
- ARG1 (arginase 1): arginase deficiency (OMIM:207800)
- AFG3L2 (AFG3 like matrix AAA peptidase subunit 2): spastic ataxia 5 (OMIM:614487, 1/1); Early-onset spastic ataxia-myoclonic epilepsy-neuropathy syndrome (ORPHA:313772, frequent); optic atrophy 12 (OMIM:618977, 1/2)
- TAF15 (TATA-box binding protein associated factor 15): Amyotrophic lateral sclerosis (ORPHA:803, occasional)
- SDHA (succinate dehydrogenase complex flavoprotein subunit A): Isolated succinate-CoQ reductase deficiency (ORPHA:3208, occasional)
- MATR3 (matrin 3): Amyotrophic lateral sclerosis (ORPHA:803, occasional)
- GLE1 (GLE1 RNA export mediator): Amyotrophic lateral sclerosis (ORPHA:803, occasional)
- TREM2 (triggering receptor expressed on myeloid cells 2): Amyotrophic lateral sclerosis (ORPHA:803, occasional)
- ALDH3A2 (aldehyde dehydrogenase 3 family member A2): Sjögren-Larsson syndrome (ORPHA:816, occasional); Sjogren-Larsson syndrome (OMIM:270200, 6/6)
- SDHB (succinate dehydrogenase complex iron sulfur subunit B): Isolated succinate-CoQ reductase deficiency (ORPHA:3208, occasional)
- EDNRB (endothelin receptor type B): Waardenburg syndrome type 4A (OMIM:277580)
- FAR1 (fatty acyl-CoA reductase 1): spastic paraparesis-cataracts-speech delay syndrome (OMIM:619338, 12/12)
- TREX1 (three prime repair exonuclease 1): Aicardi-Goutières syndrome (ORPHA:51, occasional)
- UBQLN2 (ubiquilin 2): Amyotrophic lateral sclerosis (ORPHA:803, occasional)
- AP5Z1 (adaptor related protein complex 5 subunit zeta 1): hereditary spastic paraplegia 48 (OMIM:613647, 1/2)
- ADAR (adenosine deaminase RNA specific): Aicardi-Goutières syndrome (ORPHA:51, occasional)
- CHMP2B (charged multivesicular body protein 2B): Amyotrophic lateral sclerosis (ORPHA:803, occasional)
- RNU7-1 (RNA, U7 small nuclear 1): Aicardi-Goutières syndrome (ORPHA:51, occasional)
- CHCHD10 (coiled-coil-helix-coiled-coil-helix domain containing 10): Amyotrophic lateral sclerosis (ORPHA:803, occasional)
- ATXN2 (ataxin 2): Amyotrophic lateral sclerosis (ORPHA:803, occasional)
- POLG (DNA polymerase gamma, catalytic subunit): Alpers-Huttenlocher syndrome (ORPHA:726, frequent)
- MICOS13 (mitochondrial contact site and cristae organizing system subunit 13): 3-methylglutaconic aciduria type 3 (ORPHA:67047, frequent)
- SDHAF1 (succinate dehydrogenase complex assembly factor 1): Isolated succinate-CoQ reductase deficiency (ORPHA:3208, occasional)
- COASY (Coenzyme A synthase): neurodegeneration with brain iron accumulation 6 (OMIM:615643); COASY protein-associated neurodegeneration (ORPHA:397725, very frequent)
- GJC2 (gap junction protein gamma 2): leukodystrophy, hypomyelinating, 2 (OMIM:608804, 5/5)

Further genes annotated to more specific terms (6):
FA2H, SPG7, CPT1C, TBCE, SELENOI, ABCD1
